ADAM30
Homo sapiens, Enrichr library BioPlex 2017

Set type: proteins that physically interact with the named protein or belong to its complex
Resource: http://bioplex.hms.harvard.edu/

Genes (12):
CANX, SEMA6A, MTF2, LCLAT1, FOXF2, MUSK, SPCS2, PLXNA2, ADAMTS2, TMT1B, USP30, SEC11C
